Elevated expression in Brain inhibitory neurons (cell type) (part 2 of 3)
Homo sapiens, Human Protein Atlas

Genes, continued:
- VPS33A: (group enriched, 19.6 nCPM)
- SVOP: (cell type enhanced, 92.7 nCPM)
- HTR6: (cell type enhanced, 5.3 nCPM)
- GPR137C: (cell type enhanced, 148.0 nCPM)
- SPEG: (cell type enhanced, 34.7 nCPM)
- GRIK2: (cell type enhanced, 1884.8 nCPM)
- MRPL38: (cell type enhanced, 17.8 nCPM)
- BCL2L14: (cell type enhanced, 26.4 nCPM)
- SLC8A3: (cell type enhanced, 137.8 nCPM)
- PAQR9 (progestin and adipoQ receptor family member 9): (cell type enhanced, 14.3 nCPM)
- HS3ST5: (cell type enhanced, 314.6 nCPM)
- VPS53: (cell type enhanced, 148.8 nCPM)
- GALNT9 (polypeptide N-acetylgalactosaminyltransferase 9): (cell type enhanced, 11.8 nCPM)
- NETO2: (cell type enhanced, 203.6 nCPM)
- AKAP5: (cell type enhanced, 29.0 nCPM)
- PDE2A: (cell type enhanced, 74.1 nCPM)
- HCN2: (cell type enhanced, 26.4 nCPM)
- ICAM5: (cell type enhanced, 21.0 nCPM)
- NPIPA7: (cell type enhanced, 1.0 nCPM)
- LSS: (cell type enhanced, 42.1 nCPM)
- NRSN2: (cell type enhanced, 44.0 nCPM)
- NAP1L5 (nucleosome assembly protein 1 like 5): (cell type enhanced, 36.1 nCPM)
- SEMA5B: (cell type enhanced, 32.1 nCPM)
- RGPD5 (RANBP2 like and GRIP domain containing 5): (group enriched, 3.9 nCPM)
- SNPH: (cell type enhanced, 23.6 nCPM)
- ABCF2: (group enriched, 14.6 nCPM)
- GPR158: (cell type enhanced, 537.9 nCPM)
- OLFM3: (cell type enhanced, 349.0 nCPM)
- QRFPR: (cell type enhanced, 3.9 nCPM)
- B3GAT1: (cell type enhanced, 37.2 nCPM)
- GUCY1B1: (cell type enhanced, 125.3 nCPM)
- GRIN2A: (cell type enhanced, 509.2 nCPM)
- CPNE5: (cell type enhanced, 92.0 nCPM)
- UNC79: (cell type enhanced, 653.2 nCPM)
- ELMOD1: (cell type enhanced, 268.0 nCPM)
- ADGRB3: (cell type enhanced, 3169.3 nCPM)
- SLC22A17: (cell type enhanced, 170.6 nCPM)
- RGS11: (cell type enhanced, 36.3 nCPM)
- RGS8: (cell type enhanced, 43.9 nCPM)
- PRKCG: (cell type enhanced, 48.8 nCPM)
- TRIM9: (cell type enhanced, 479.7 nCPM)
- GLB1L3: (cell type enhanced, 30.0 nCPM)
- TIMM22: (cell type enhanced, 11.0 nCPM)
- RAB24: (cell type enhanced, 33.3 nCPM)
- VPS52: (cell type enhanced, 15.5 nCPM)
- NOMO1: (cell type enhanced, 14.5 nCPM)
- NGEF: (cell type enhanced, 123.4 nCPM)
- TACR1: (cell type enhanced, 60.4 nCPM)
- SPATC1L: (cell type enhanced, 8.1 nCPM)
- RUNDC3A: (cell type enhanced, 42.7 nCPM)
- ATP6V1G2: (cell type enhanced, 36.0 nCPM)
- ZYX: (cell type enhanced, 15.7 nCPM)
- LY6G5C: (cell type enhanced, 5.4 nCPM)
- SLC52A2: (cell type enhanced, 9.2 nCPM)
- RAB4B (RAB4B, member RAS oncogene family): (group enriched, 16.8 nCPM)
- LRCH4: (cell type enhanced, 13.5 nCPM)
- EEF2K (eukaryotic elongation factor 2 kinase): (cell type enhanced, 37.2 nCPM)
- TNNI3K: (cell type enhanced, 48.1 nCPM)
- ZNF66: (cell type enhanced, 23.9 nCPM)
- CPEB1: (cell type enhanced, 21.7 nCPM)
- ZNF773: (cell type enhanced, 7.4 nCPM)
- GABRB2: (group enriched, 494.5 nCPM)
- SCN3A: (cell type enhanced, 346.4 nCPM)
- CNIH2: (cell type enhanced, 32.7 nCPM)
- PLEKHM1: (cell type enhanced, 18.1 nCPM)
- CHL1: (cell type enhanced, 350.9 nCPM)
- FGF11 (fibroblast growth factor 11): (cell type enhanced, 3.5 nCPM)
- DOCK3: (cell type enhanced, 958.6 nCPM)
- ST6GALNAC6: (cell type enhanced, 11.4 nCPM)
- CAMK2N2: (cell type enhanced, 54.3 nCPM)
- ARK2C (arkadia (RNF111) C-terminal like ring finger ubiquitin ligase 2C): (cell type enhanced, 66.4 nCPM)
- TIGD5: (cell type enhanced, 2.7 nCPM)
- RBAK (RB associated KRAB zinc finger): (group enriched, 14.5 nCPM)
- NCAM1: (cell type enhanced, 699.3 nCPM)
- STRIP2 (striatin interacting protein 2): (cell type enhanced, 207.8 nCPM)
- ACACA (acetyl-CoA carboxylase alpha): (cell type enhanced, 290.1 nCPM)
- CSMD3: (group enriched, 1428.7 nCPM)
- C17orf78: (cell type enhanced, 3.3 nCPM)
- L3MBTL1: (cell type enhanced, 31.0 nCPM)
- GAL3ST3: (cell type enhanced, 7.0 nCPM)
- FOXG1: (cell type enhanced, 39.4 nCPM)
- HTR5A: (cell type enhanced, 9.6 nCPM)
- OSBPL6: (cell type enhanced, 348.5 nCPM)
- HTR1E: (cell type enhanced, 106.9 nCPM)
- CAMK4: (cell type enhanced, 523.8 nCPM)
- NLGN4Y: (cell type enhanced, 420.0 nCPM)
- ELAVL3: (group enriched, 104.7 nCPM)
- PLPPR5: (cell type enhanced, 114.0 nCPM)
- SYT10: (cell type enhanced, 37.0 nCPM)
- JAKMIP3: (cell type enhanced, 44.6 nCPM)
- JMJD7: (cell type enhanced, 3.6 nCPM)
- ENTREP3: (cell type enhanced, 14.9 nCPM)
- COL11A2: (cell type enhanced, 5.5 nCPM)
- LGI1: (cell type enhanced, 90.5 nCPM)
- NBEA: (cell type enhanced, 1173.4 nCPM)
- TMEM271: (cell type enhanced, 12.4 nCPM)
- CALN1: (cell type enhanced, 453.1 nCPM)
- GARNL3: (cell type enhanced, 190.5 nCPM)
- DCP1B (decapping mRNA 1B): (cell type enhanced, 39.0 nCPM)
- BLOC1S6: (cell type enhanced, 39.3 nCPM)
- GRIP2: (cell type enhanced, 79.0 nCPM)
- ZNF345: (cell type enhanced, 37.9 nCPM)
- ATL1: (cell type enhanced, 152.0 nCPM)
- DPF1: (cell type enhanced, 31.2 nCPM)
- FAM135B: (cell type enhanced, 262.3 nCPM)
- KBTBD4: (cell type enhanced, 8.5 nCPM)
- PTPRN: (cell type enhanced, 81.9 nCPM)
- EDC4: (cell type enhanced, 17.1 nCPM)
- HIGD1C: (cell type enhanced, 3.1 nCPM)
- GPR3: (cell type enhanced, 2.5 nCPM)
- ERBB4: (cell type enhanced, 3028.7 nCPM)
- B3GALT2: (cell type enhanced, 19.8 nCPM)
- HRH2: (cell type enhanced, 68.6 nCPM)
- CTNND2: (cell type enhanced, 1098.2 nCPM)
- PLCXD3: (cell type enhanced, 151.0 nCPM)
- SMIM48: (cell type enhanced, 52.0 nCPM)
- ARHGEF33: (cell type enhanced, 28.6 nCPM)
- TMEM196: (cell type enhanced, 60.9 nCPM)
- ZBTB9: (cell type enhanced, 1.4 nCPM)
- KCNK4: (cell type enhanced, 7.0 nCPM)
- GRM7: (cell type enhanced, 1029.7 nCPM)
- RNF175 (ring finger protein 175): (cell type enhanced, 111.7 nCPM)
- PRRT1: (cell type enhanced, 22.6 nCPM)
- CLIP3: (cell type enhanced, 57.0 nCPM)
- KCNC2: (cell type enhanced, 448.0 nCPM)
- LRFN1: (cell type enhanced, 7.9 nCPM)
- ARHGEF4: (cell type enhanced, 134.5 nCPM)
- TRO: (cell type enhanced, 21.5 nCPM)
- MMD2: (cell type enhanced, 86.0 nCPM)
- IL1RAPL2: (cell type enhanced, 182.7 nCPM)
- ANKRD30BL: (cell type enhanced, 417.5 nCPM)
- CACNA2D3: (cell type enhanced, 1245.3 nCPM)
- AKNAD1 (AKNA domain containing 1): (cell type enhanced, 33.1 nCPM)
- GABRG1: (cell type enhanced, 36.8 nCPM)
- DNM3: (cell type enhanced, 732.1 nCPM)
- NEFL (neurofilament light chain): (cell type enhanced, 52.9 nCPM)
- CPLX1: (cell type enhanced, 89.1 nCPM)
- SCHIP1: (cell type enhanced, 47.9 nCPM)
- USP49: (cell type enhanced, 60.4 nCPM)
- EEFSEC: (cell type enhanced, 52.6 nCPM)
- NRG1: (cell type enhanced, 1507.9 nCPM)
- MPPED1: (cell type enhanced, 39.6 nCPM)
- GRIN1: (group enriched, 259.5 nCPM)
- NETO1: (cell type enhanced, 333.4 nCPM)
- HYPK: (group enriched, 23.5 nCPM)
- KHDRBS2: (cell type enhanced, 717.8 nCPM)
- CALB1: (cell type enhanced, 63.7 nCPM)
- AIRE: (cell type enhanced, 1.3 nCPM)
- RAB3A: (cell type enhanced, 57.9 nCPM)
- NEU1: (cell type enhanced, 9.1 nCPM)
- SNX32: (cell type enhanced, 82.2 nCPM)
- URGCP: (cell type enhanced, 115.8 nCPM)
- GABRB1: (cell type enhanced, 653.9 nCPM)
- AKAIN1: (cell type enhanced, 5.5 nCPM)
- ATP2B1: (cell type enhanced, 761.9 nCPM)
- STIMATE: (cell type enhanced, 21.9 nCPM)
- ZNF382: (cell type enhanced, 48.0 nCPM)
- KIRREL3: (cell type enhanced, 767.4 nCPM)
- SORCS3: (cell type enhanced, 383.5 nCPM)
- WDFY1: (cell type enhanced, 41.9 nCPM)
- PHF24: (cell type enhanced, 16.4 nCPM)
- FAN1: (cell type enhanced, 36.1 nCPM)
- ADRA1B: (cell type enhanced, 23.8 nCPM)
- SLC1A6: (cell type enhanced, 20.3 nCPM)
- CPNE6: (cell type enhanced, 18.8 nCPM)
- PTGR2: (cell type enhanced, 14.1 nCPM)
- KIF25: (cell type enhanced, 8.3 nCPM)
- ENSG00000259066: (cell type enhanced, 4.3 nCPM)
- DRP2: (cell type enhanced, 32.4 nCPM)
- TSBP1: (cell type enhanced, 9.9 nCPM)
- PRDM12: (cell type enhanced, 1.8 nCPM)
- HTR3A: (cell type enhanced, 2.6 nCPM)
- GNG4: (cell type enhanced, 49.3 nCPM)
- CDH7: (cell type enhanced, 112.3 nCPM)
- SIAH3: (cell type enhanced, 39.5 nCPM)
- IFNAR2: (cell type enhanced, 39.9 nCPM)
- TVP23A: (cell type enhanced, 43.7 nCPM)
- SNX15 (sorting nexin 15): (cell type enhanced, 9.3 nCPM)
- SCG5: (cell type enhanced, 157.3 nCPM)
- SH3GL3: (cell type enhanced, 285.3 nCPM)
- LRRTM1 (leucine rich repeat transmembrane neuronal 1): (cell type enhanced, 18.7 nCPM)
- LRRN3: (cell type enhanced, 83.2 nCPM)
- MBOAT7: (cell type enhanced, 30.1 nCPM)
- ENTREP2: (cell type enhanced, 150.1 nCPM)
- ABTB3: (cell type enhanced, 206.6 nCPM)
- PCDHA6: (cell type enhanced, 36.1 nCPM)
- MLLT11 (MLLT11 transcription factor 7 cofactor): (cell type enhanced, 45.9 nCPM)
- LRP12: (cell type enhanced, 105.6 nCPM)
- CCDC85A: (cell type enhanced, 191.8 nCPM)
- LRRN1: (cell type enhanced, 156.8 nCPM)
- EHMT2 (euchromatic histone lysine methyltransferase 2): (cell type enhanced, 31.6 nCPM)
- RTEL1: (cell type enhanced, 15.3 nCPM)
- B3GALT5 (beta-1,3-galactosyltransferase 5): (cell type enhanced, 37.5 nCPM)
- ELAVL4: (cell type enhanced, 93.7 nCPM)
- THNSL1: (cell type enhanced, 9.0 nCPM)
- SYT14: (cell type enhanced, 317.6 nCPM)
- SERPINI1: (cell type enhanced, 134.8 nCPM)
- PRKAG1 (protein kinase AMP-activated non-catalytic subunit gamma 1): (cell type enhanced, 31.4 nCPM)
- KCNT2: (cell type enhanced, 211.0 nCPM)
- GPR176: (cell type enhanced, 58.3 nCPM)
- NICN1: (group enriched, 2.9 nCPM)
- RNASEK: (cell type enhanced, 94.5 nCPM)
- ZFP69B: (cell type enhanced, 12.5 nCPM)
- TMEM200C: (cell type enhanced, 14.2 nCPM)
- HCRTR2: (cell type enhanced, 24.1 nCPM)
- DLX1: (group enriched, 17.6 nCPM)
- SUSD4 (sushi domain containing 4): (cell type enhanced, 177.9 nCPM)
- NXPH2: (cell type enhanced, 81.0 nCPM)
- PLPPR4: (cell type enhanced, 199.1 nCPM)
- ENSG00000276302: (cell type enhanced, 3.0 nCPM)
- ZFR2: (cell type enhanced, 73.8 nCPM)
- TMEM35A: (cell type enhanced, 41.5 nCPM)
- NPIPA1: (cell type enhanced, 28.9 nCPM)
- KHDC1: (cell type enhanced, 47.9 nCPM)
- ZNF831: (cell type enhanced, 26.5 nCPM)
- PDE8B: (cell type enhanced, 248.3 nCPM)
- SLC32A1: (group enriched, 33.4 nCPM)
- SRCIN1 (SRC kinase signaling inhibitor 1): (cell type enhanced, 61.1 nCPM)
- ZMYM6: (cell type enhanced, 50.0 nCPM)
- AGPAT5: (cell type enhanced, 67.6 nCPM)
- ALDOC: (group enriched, 38.7 nCPM)
- SYNGAP1: (cell type enhanced, 48.2 nCPM)
- AS3MT: (cell type enhanced, 13.8 nCPM)
- DCLK3: (cell type enhanced, 16.3 nCPM)
- EEF1A2: (cell type enhanced, 77.9 nCPM)
- SEPTIN5: (cell type enhanced, 36.7 nCPM)
- KIF3A: (cell type enhanced, 190.0 nCPM)
- SYBU: (cell type enhanced, 237.8 nCPM)
- CFC1: (cell type enhanced, 5.6 nCPM)
- MCF2: (cell type enhanced, 42.4 nCPM)
- UNC5D: (cell type enhanced, 1091.6 nCPM)
- SYNPR: (cell type enhanced, 723.6 nCPM)
- KCNQ5: (cell type enhanced, 1755.9 nCPM)
- MRAP2: (cell type enhanced, 35.8 nCPM)
- CYP46A1: (cell type enhanced, 134.7 nCPM)
- MTCL3: (group enriched, 53.2 nCPM)
- SEMA4F: (cell type enhanced, 19.1 nCPM)
- RNF5: (cell type enhanced, 5.5 nCPM)
- PRR36: (cell type enhanced, 11.7 nCPM)
- ENSG00000286015: (cell type enhanced, 6.2 nCPM)
- PANK4: (cell type enhanced, 8.7 nCPM)
- DENND11: (cell type enhanced, 47.5 nCPM)
- PDE4C: (cell type enhanced, 3.0 nCPM)
- PSMA2: (cell type enhanced, 5.2 nCPM)
- ZNF229: (cell type enhanced, 11.4 nCPM)
- SCN8A: (cell type enhanced, 321.4 nCPM)
- RASD2: (cell type enhanced, 29.2 nCPM)
- RALYL: (cell type enhanced, 1868.9 nCPM)
- DCAF15: (cell type enhanced, 8.6 nCPM)
- DLEU7: (cell type enhanced, 57.1 nCPM)
- C1GALT1C1 (C1GALT1 specific chaperone 1): (cell type enhanced, 8.2 nCPM)
- SLC4A10 (solute carrier family 4 member 10): (cell type enhanced, 522.7 nCPM)
- PIK3R2: (group enriched, 14.0 nCPM)
- HECW1: (cell type enhanced, 256.7 nCPM)
- CDIP1: (cell type enhanced, 38.0 nCPM)
- CD200: (cell type enhanced, 85.7 nCPM)
- MGAT4C (MGAT4 family member C): (cell type enhanced, 485.2 nCPM)
- LAT: (cell type enhanced, 7.2 nCPM)
- PLSCR3: (group enriched, 5.2 nCPM)
- PCP4L1 (Purkinje cell protein 4 like 1): (cell type enhanced, 45.6 nCPM)
- NLGN3: (cell type enhanced, 20.7 nCPM)
- LRRC7: (cell type enhanced, 1786.4 nCPM)
- AMER3: (cell type enhanced, 9.3 nCPM)
- KCNQ2: (cell type enhanced, 78.8 nCPM)
- ZNF8: (group enriched, 9.3 nCPM)
- ANK2: (cell type enhanced, 1228.1 nCPM)
- ANKRD34C: (cell type enhanced, 1.8 nCPM)
- LHFPL4: (cell type enhanced, 93.2 nCPM)
- VSTM2L: (cell type enhanced, 72.6 nCPM)
- OR2L5: (cell type enhanced, 8.9 nCPM)
- B3GALNT2: (cell type enhanced, 61.0 nCPM)
- PPP4R4: (group enriched, 128.9 nCPM)
- RIMS3: (cell type enhanced, 28.3 nCPM)
- ST6GAL2: (cell type enhanced, 67.2 nCPM)
- TNKS: (cell type enhanced, 351.3 nCPM)
- ZNF177: (cell type enhanced, 11.5 nCPM)
- ZNF804A: (cell type enhanced, 495.3 nCPM)
- NELL1: (cell type enhanced, 361.2 nCPM)
- PHYHIP (phytanoyl-CoA 2-hydroxylase interacting protein): (cell type enhanced, 62.8 nCPM)
- MAST1: (cell type enhanced, 75.7 nCPM)
- GLRB: (cell type enhanced, 132.6 nCPM)
- CHSY3: (cell type enhanced, 480.4 nCPM)
- ARPC4: (cell type enhanced, 17.6 nCPM)
- SNTG1 (syntrophin gamma 1): (cell type enhanced, 1848.0 nCPM)
- SPOCK1 (SPARC (osteonectin), cwcv and kazal like domains proteoglycan 1): (cell type enhanced, 436.6 nCPM)
- NGB: (cell type enhanced, 5.4 nCPM)
- SV2A: (cell type enhanced, 130.5 nCPM)
- TBCE: (cell type enhanced, 2.5 nCPM); (cell type enhanced, 24.3 nCPM)
- NRXN2: (cell type enhanced, 81.4 nCPM)
- PCDH19: (cell type enhanced, 52.9 nCPM)
- GP1BB: (cell type enhanced, 59.1 nCPM)
- KCNS2: (cell type enhanced, 4.0 nCPM)
- SHC3: (cell type enhanced, 134.0 nCPM)
- MGAT5B (alpha-1,6-mannosylglycoprotein 6-beta-N-acetylglucosaminyltransferase B): (cell type enhanced, 38.2 nCPM)
- PRRT2: (cell type enhanced, 40.5 nCPM)
- C8orf34: (cell type enhanced, 234.6 nCPM)
- LORICRIN: (cell type enhanced, 1.9 nCPM)
- GABRA3: (cell type enhanced, 47.9 nCPM)
- HTR2A: (cell type enhanced, 35.2 nCPM)
- NAP1L2: (cell type enhanced, 33.5 nCPM)
- MARCHF4: (cell type enhanced, 102.1 nCPM)
- MARCHF11: (cell type enhanced, 124.7 nCPM)
- SH3GL2: (cell type enhanced, 235.6 nCPM)
- PODNL1: (cell type enhanced, 1.7 nCPM)
- CNR1: (cell type enhanced, 246.3 nCPM)
- GDAP1L1: (cell type enhanced, 28.2 nCPM)
- NOL4: (cell type enhanced, 256.0 nCPM)
- SLC6A11: (cell type enhanced, 53.2 nCPM)
- MISO1: (cell type enhanced, 22.0 nCPM)
- PIGW: (cell type enhanced, 3.2 nCPM)
- SCLY: (group enriched, 32.6 nCPM)
- DYRK1B: (cell type enhanced, 10.1 nCPM)
- GPR162: (cell type enhanced, 30.0 nCPM)
- TENM3: (cell type enhanced, 577.3 nCPM)
- TUBB4A: (cell type enhanced, 37.1 nCPM)
- KCTD7: (cell type enhanced, 28.9 nCPM)
- SLITRK2: (cell type enhanced, 32.9 nCPM)
- C2: (cell type enhanced, 11.5 nCPM)
- CFP: (cell type enhanced, 2.3 nCPM)
- MROH6: (cell type enhanced, 2.0 nCPM)
- SCG3: (cell type enhanced, 80.3 nCPM)
- ZBTB22: (cell type enhanced, 3.4 nCPM)
- GRM3 (glutamate metabotropic receptor 3): (group enriched, 377.2 nCPM)
- CDK5R1: (cell type enhanced, 42.9 nCPM)
- BCAP29: (cell type enhanced, 69.3 nCPM)
- RAB3C: (cell type enhanced, 416.6 nCPM)
- COL26A1: (cell type enhanced, 31.0 nCPM)
- FAM171A1: (cell type enhanced, 219.9 nCPM)
- EPHB1: (cell type enhanced, 209.1 nCPM)
- LRRTM2: (cell type enhanced, 33.7 nCPM)
- PCDHB3 (protocadherin beta 3): (cell type enhanced, 2.6 nCPM)
- INO80B: (cell type enhanced, 4.6 nCPM)
- RIMS1: (cell type enhanced, 680.9 nCPM)
- ZNF23: (group enriched, 13.1 nCPM)
- SDCCAG8: (cell type enhanced, 189.7 nCPM)
- PCDHA5: (cell type enhanced, 2.0 nCPM)
- WDR83OS: (cell type enhanced, 3.1 nCPM)
- GPC5 (glypican 5): (cell type enhanced, 963.2 nCPM)
- PCDH17: (cell type enhanced, 114.8 nCPM)
- SERTAD4: (cell type enhanced, 8.5 nCPM)
- ELAVL2: (cell type enhanced, 159.8 nCPM)
- SLC25A26 (solute carrier family 25 member 26): (cell type enhanced, 62.2 nCPM)
- GPR101: (group enriched, 8.0 nCPM)
- RCAN1 (regulator of calcineurin 1): (cell type enhanced, 65.2 nCPM)
- COL11A1: (cell type enhanced, 90.1 nCPM)
- AKAP6: (cell type enhanced, 761.9 nCPM)
- RAB6B: (cell type enhanced, 64.4 nCPM)
- TMEFF1: (cell type enhanced, 105.6 nCPM)
- DGKI: (cell type enhanced, 859.8 nCPM)
- ADGRL3: (cell type enhanced, 1762.9 nCPM)
- PRMT8: (cell type enhanced, 102.0 nCPM)
- B3GLCT: (cell type enhanced, 129.3 nCPM)
- PCDH9: (cell type enhanced, 2065.1 nCPM)
- GABBR2: (cell type enhanced, 252.5 nCPM)
- CDH11: (cell type enhanced, 223.2 nCPM)
- METTL9: (cell type enhanced, 48.0 nCPM)
- HCN3: (cell type enhanced, 10.1 nCPM)
- RFPL2: (cell type enhanced, 8.6 nCPM)
- VSTM2A: (cell type enhanced, 30.5 nCPM)
- MEMO1: (group enriched, 174.1 nCPM)
- TDRD5: (cell type enhanced, 24.1 nCPM)
- EIF3C (eukaryotic translation initiation factor 3 subunit C): (cell type enhanced, 28.9 nCPM)
- ATP8A2: (cell type enhanced, 644.7 nCPM)
- HHIPL1: (cell type enhanced, 11.1 nCPM)
- DDX51: (cell type enhanced, 19.8 nCPM)
- PCDHGA6: (cell type enhanced, 3.5 nCPM)
- EPHX4: (cell type enhanced, 37.1 nCPM)
- BORCS7 (BLOC-1 related complex subunit 7): (cell type enhanced, 29.0 nCPM)
- TMTC1 (transmembrane O-mannosyltransferase targeting cadherins 1): (cell type enhanced, 337.7 nCPM)
- ASPHD2: (cell type enhanced, 29.1 nCPM)
- OR2L2: (cell type enhanced, 7.3 nCPM)
- FRMPD4: (cell type enhanced, 1037.7 nCPM)
- CAMK2A: (cell type enhanced, 103.0 nCPM)
- SOX11: (cell type enhanced, 15.4 nCPM)
- SATL1: (cell type enhanced, 13.9 nCPM)
- PIGS: (cell type enhanced, 16.3 nCPM)
- MSH4: (cell type enhanced, 23.1 nCPM)
- BRSK1 (BR serine/threonine kinase 1): (cell type enhanced, 45.7 nCPM)
- ARPP21 (cAMP regulated phosphoprotein 21): (cell type enhanced, 608.3 nCPM)
- LY6E: (cell type enhanced, 26.2 nCPM)
- ANO4: (cell type enhanced, 289.2 nCPM)
- POLR3E: (cell type enhanced, 17.3 nCPM)
- ABHD16A (abhydrolase domain containing 16A, phospholipase): (group enriched, 21.2 nCPM)
- NPSR1: (cell type enhanced, 31.7 nCPM)
- SPECC1L: (group enriched, 119.8 nCPM)
- ANKRD55: (cell type enhanced, 83.5 nCPM)
- MRM2: (cell type enhanced, 6.6 nCPM)
- NDN: (cell type enhanced, 44.2 nCPM)
- KAZN: (cell type enhanced, 1871.0 nCPM)
- GABRA1: (group enriched, 156.6 nCPM)
- SDHA: (cell type enhanced, 39.5 nCPM)
- CACNA1E: (cell type enhanced, 486.0 nCPM)
- PABPN1: (cell type enhanced, 117.1 nCPM)
- TAP2: (cell type enhanced, 10.3 nCPM)
- GPR26: (cell type enhanced, 2.7 nCPM)
- PLA2G4B: (group enriched, 14.9 nCPM)
- NME2: (cell type enhanced, 34.4 nCPM)
- ARHGDIG: (cell type enhanced, 43.1 nCPM)
- CNNM1: (cell type enhanced, 97.6 nCPM)
- SHISA7: (cell type enhanced, 37.6 nCPM)
- GABRB3: (cell type enhanced, 612.9 nCPM)
- TAGLN3: (cell type enhanced, 79.7 nCPM)
- NDUFS1: (cell type enhanced, 122.2 nCPM)
- DLX2: (cell type enhanced, 4.7 nCPM)
- ENSG00000285953: (cell type enhanced, 18.7 nCPM)
- TMEM151B: (cell type enhanced, 1.5 nCPM)
- SYN2 (synapsin II): (cell type enhanced, 564.7 nCPM)
- SLC7A14: (cell type enhanced, 82.2 nCPM)
- CORO7: (cell type enhanced, 14.3 nCPM)
- HPCA: (cell type enhanced, 91.2 nCPM)
- TENM2: (cell type enhanced, 1690.2 nCPM)
- DECR2: (cell type enhanced, 3.5 nCPM)
- RPRML: (group enriched, 15.3 nCPM)
- SCN2B: (cell type enhanced, 34.1 nCPM)
- FAM163B: (cell type enhanced, 27.5 nCPM)
- TM9SF1: (group enriched, 8.8 nCPM)
- SEPTIN3: (cell type enhanced, 43.7 nCPM)
- EML6: (cell type enhanced, 258.7 nCPM)
- SLC44A5: (cell type enhanced, 276.3 nCPM)
- LY6H: (cell type enhanced, 95.9 nCPM)
- ERCC5: (group enriched, 44.2 nCPM)
- KCNN1: (cell type enhanced, 6.8 nCPM)
- SYN1: (cell type enhanced, 52.4 nCPM)
- CHRNA7: (cell type enhanced, 37.9 nCPM)
- TARBP1: (cell type enhanced, 248.3 nCPM)
- ZDBF2 (zinc finger DBF-type containing 2): (cell type enhanced, 117.1 nCPM)
- TAFA2: (cell type enhanced, 467.6 nCPM)
- PRAG1: (cell type enhanced, 56.6 nCPM)
- PTCHD1: (cell type enhanced, 33.5 nCPM)
- MRPL45: (cell type enhanced, 16.6 nCPM)
- SYT13: (cell type enhanced, 38.4 nCPM)
- ATAT1: (cell type enhanced, 15.7 nCPM)
- ZNF436: (cell type enhanced, 5.2 nCPM)
- PTPRR: (cell type enhanced, 212.4 nCPM)
- PHACTR3: (cell type enhanced, 131.1 nCPM)
- KCNH5: (cell type enhanced, 87.8 nCPM)
- GRIP1: (cell type enhanced, 1318.6 nCPM)
- KLHL1: (cell type enhanced, 72.5 nCPM)
- DISP2: (cell type enhanced, 30.8 nCPM)
- MAPK4: (cell type enhanced, 190.1 nCPM)
- CACNG8: (cell type enhanced, 86.1 nCPM)
- CNKSR2: (cell type enhanced, 405.4 nCPM)
- RAPGEF5: (cell type enhanced, 378.7 nCPM)
- NAPEPLD: (cell type enhanced, 63.0 nCPM)
- GLRA3: (cell type enhanced, 33.8 nCPM)
- DISP3: (cell type enhanced, 19.8 nCPM)
- APC2: (cell type enhanced, 47.8 nCPM)
- A1BG: (cell type enhanced, 4.6 nCPM)
- MED20: (cell type enhanced, 3.2 nCPM)
- SLC6A15: (cell type enhanced, 59.5 nCPM)
- FGF22: (cell type enhanced, 4.2 nCPM)
- NRG3: (cell type enhanced, 2587.2 nCPM)
- STXBP5L: (cell type enhanced, 966.1 nCPM)
- ZNF502: (cell type enhanced, 7.5 nCPM)
- TMEM132E: (cell type enhanced, 9.4 nCPM)
- ZFP41: (cell type enhanced, 4.8 nCPM)
- ZNF511-PRAP1: (cell type enhanced, 16.1 nCPM)
- ZNF222: (cell type enhanced, 4.5 nCPM)
- STMN4: (cell type enhanced, 34.5 nCPM)
- PYCR3: (cell type enhanced, 4.5 nCPM)
- IQCJ: (cell type enhanced, 114.2 nCPM)
- ZIC2: (cell type enhanced, 8.4 nCPM)
- ANKRD34B: (group enriched, 40.7 nCPM)
- FBXO17: (cell type enhanced, 21.5 nCPM)
- DIRAS2: (cell type enhanced, 45.5 nCPM)
- TTC13: (cell type enhanced, 99.3 nCPM)
- DDX24: (cell type enhanced, 168.5 nCPM)
- AGAP6: (cell type enhanced, 13.4 nCPM)
- ADAM23 (ADAM metallopeptidase domain 23): (cell type enhanced, 435.1 nCPM)
- KIF26B: (cell type enhanced, 183.5 nCPM)
- SCAMP5: (cell type enhanced, 134.7 nCPM)
- OR6A2: (cell type enhanced, 5.8 nCPM)
- CCDC92: (cell type enhanced, 126.0 nCPM)
- PSEN2: (cell type enhanced, 7.8 nCPM)
- BRINP1 (BMP/retinoic acid inducible neural specific 1): (cell type enhanced, 218.1 nCPM)
- ASNS: (cell type enhanced, 50.2 nCPM)
- ZNF534 (zinc finger protein 534): (cell type enhanced, 10.7 nCPM)
- FAIM2 (Fas apoptotic inhibitory molecule 2): (cell type enhanced, 147.0 nCPM)
- CDH8: (cell type enhanced, 479.3 nCPM)
- MAP2: (cell type enhanced, 970.9 nCPM)
- TBC1D26: (cell type enhanced, 8.1 nCPM)
- GRIA2: (cell type enhanced, 827.5 nCPM)
- SH2D5: (cell type enhanced, 13.8 nCPM)
- SGIP1: (cell type enhanced, 595.4 nCPM)
- LRTM1 (leucine rich repeat transmembrane protein 1): (cell type enhanced, 42.9 nCPM)
- HTD2: (group enriched, 12.1 nCPM)
- ZNF732: (cell type enhanced, 8.1 nCPM)
- TAFA5: (cell type enhanced, 100.2 nCPM)
- MRPS18B: (cell type enhanced, 10.1 nCPM)
- VARS2: (cell type enhanced, 14.1 nCPM)
- PNMA6F: (cell type enhanced, 3.8 nCPM)
- UNC119: (cell type enhanced, 11.1 nCPM)
- MISP3: (cell type enhanced, 11.6 nCPM)
- PCDHB12: (cell type enhanced, 4.0 nCPM)
- ADAMTS3: (cell type enhanced, 107.8 nCPM)
- CDK5R2: (cell type enhanced, 23.4 nCPM)
- CACNA2D2: (cell type enhanced, 51.6 nCPM)
- KCNK10: (cell type enhanced, 19.9 nCPM)
- PCDH11X: (cell type enhanced, 645.5 nCPM)
- HERC3: (cell type enhanced, 100.9 nCPM)
- CHD5 (chromodomain helicase DNA binding protein 5): (cell type enhanced, 62.9 nCPM)
- MAGEL2: (group enriched, 9.2 nCPM)
- C11orf87: (group enriched, 48.4 nCPM)
- PPP2R2C (protein phosphatase 2 regulatory subunit Bgamma): (cell type enhanced, 254.9 nCPM)
- EFNB3: (cell type enhanced, 19.1 nCPM)
- FAM131B (family with sequence similarity 131 member B): (cell type enhanced, 9.7 nCPM)
- RBM14: (group enriched, 35.4 nCPM)
- SAPCD1: (cell type enhanced, 1.1 nCPM)
- OPRM1: (cell type enhanced, 102.1 nCPM)
- NALF1: (cell type enhanced, 2366.4 nCPM)
- KCNT1: (cell type enhanced, 66.8 nCPM)
- COG5 (component of oligomeric golgi complex 5): (cell type enhanced, 190.5 nCPM)
- TAC3: (cell type enhanced, 28.3 nCPM)
- CAND2: (cell type enhanced, 27.4 nCPM)
- DRD5: (cell type enhanced, 1.2 nCPM)
- CCDC144A: (cell type enhanced, 49.3 nCPM)
- VWC2: (cell type enhanced, 134.2 nCPM)
- BMERB1: (cell type enhanced, 116.3 nCPM)
- CLVS1: (cell type enhanced, 199.5 nCPM)
- PRICKLE1: (cell type enhanced, 174.7 nCPM)
- PLCH2: (cell type enhanced, 23.0 nCPM)
- TUT1: (cell type enhanced, 3.4 nCPM)
- RFLNA: (cell type enhanced, 74.1 nCPM)
- NAP1L3: (cell type enhanced, 63.7 nCPM)
- CLSTN3 (calsyntenin 3): (cell type enhanced, 95.9 nCPM)
- ZCWPW2: (cell type enhanced, 47.8 nCPM)
- ANKHD1: (group enriched, 108.9 nCPM)
- MTMR7: (cell type enhanced, 131.3 nCPM)
- RFX1: (cell type enhanced, 26.1 nCPM)
- EEF1AKMT4 (EEF1A lysine methyltransferase 4): (cell type enhanced, 2.3 nCPM)
- TCAF1: (cell type enhanced, 77.9 nCPM)
- CRMP1: (cell type enhanced, 83.2 nCPM)
- SULT4A1: (cell type enhanced, 61.5 nCPM)
- HTR4: (cell type enhanced, 187.7 nCPM)
- DNM1: (cell type enhanced, 220.5 nCPM)
- TECTA: (cell type enhanced, 15.8 nCPM)
